Organism: Mus musculus
Source: miEAA, miRPathDB GO Biological process mature

microRNAs (4):
mmu-miR-1948-3p mmu-miR-1960 mmu-miR-2861 mmu-miR-654-5p

microRNA set: positive regulation of protein metabolic process
